# transcription by RNA polymerase I

Organism: Bos taurus
Source: Gene Ontology annotations
Aspect: biological process
Evidence codes: IBA biological aspect of ancestor; IEA electronic annotation

The synthesis of RNA from a DNA template by RNA polymerase I (RNAP I), originating at an RNAP I promoter.

Genes annotated directly: involved in, IBA (6):
A0A3Q1LYQ0, F1MP59, G3N2A6, POLR2F, POLR2L, SPTY2D1

Genes annotated directly: involved in, IEA (7):
POLR1A, POLR1G, RRN3, TAF1A, TAF1B, TAF1C, TTF1

Further genes annotated to more specific terms (12):
CAVIN1, LIPE, POLR1C, POLR1D, POLR1H, POLR2E, POLR2H, POLR2K, SMARCA4, SMARCB1, TBP, TCOF1

Identifier: GO:0006360
Synonyms: transcription from Pol I promoter; transcription from RNA polymerase I promoter
Parent terms: is a DNA-templated transcription
Child terms with annotated genes: transcription initiation at RNA polymerase I promoter (11); transcription elongation by RNA polymerase I (9); termination of RNA polymerase I transcription (3); nucleolar large rRNA transcription by RNA polymerase I (3)
